GO0042594 response to starvation
Homo sapiens, miEAA, miRWalk GO mature

microRNAs (32):
hsa-let-7b-5p, hsa-miR-106b-5p, hsa-miR-122-5p, hsa-miR-124-3p, hsa-miR-125b-5p, hsa-miR-1260b, hsa-miR-16-5p, hsa-miR-17-5p, hsa-miR-186-5p, hsa-miR-191-5p, hsa-miR-21-5p, hsa-miR-23a-3p, hsa-miR-23b-3p, hsa-miR-24-3p, hsa-miR-26a-5p, hsa-miR-26b-5p, hsa-miR-320a-3p, hsa-miR-320c, hsa-miR-331-3p, hsa-miR-335-5p, hsa-miR-375-3p, hsa-miR-378a-3p, hsa-miR-378a-5p, hsa-miR-421, hsa-miR-423-5p,
hsa-miR-425-3p, hsa-miR-484, hsa-miR-671-5p, hsa-miR-877-3p, hsa-miR-9-5p, hsa-miR-92a-3p, hsa-miR-98-5p
